lrp8
Homo sapiens, Harmonizome dataset GeneRIF Biological Term Annotations

low density lipoprotein receptor-related protein 8, apolipoprotein e receptor. This gene encodes a member of the low density lipoprotein receptor (LDLR) family. Low density lipoprotein receptors are cell surface proteins that play roles in both signal transduction and receptor-mediated endocytosis of specific ligands for lysosomal degradation. The encoded protein plays a critical role in the migration of neurons during development by mediating Reelin signaling, and also functions as a receptor for the cholesterol transport protein apolipoprotein E. Expression of this gene may be a marker for major depressive disorder. Alternatively spliced transcript variants encoding multiple isoforms have been observed for this gene. [provided by RefSeq, Jun 2011] (NCBI Entrez Gene Database, 7804)

Set type: biological term
Association: gene-biological term associations from literature-supported statements describing functions of genes
Measurement: association by literature curation

Genes (2):
- F11 (coagulation factor XI)
- LRP8 (LDL receptor related protein 8)
